acyltransferase activity
Saccharomyces cerevisiae S288C, Gene Ontology annotations

Catalysis of the transfer of an acyl group from one compound (donor) to another (acceptor).

Identifier: GO:0016746
Synonyms: transferase activity, transferring acyl groups
Parent terms: is a transferase activity
Child terms with annotated genes: acyltransferase activity, transferring groups other than amino-acyl groups (113); aminoacyltransferase activity (117); acyltransferase activity, acyl groups converted into alkyl on transfer (10); amino acid acyltransferase activity (3)
Aspect: molecular function
Evidence codes: IBA biological aspect of ancestor; IEA electronic annotation; IMP mutant phenotype; ISS sequence or structural similarity

Genes annotated directly (4):
- CST26 (putative acyltransferase): enables, IMP PMID:19796168; IMP PMID:27462707; IEA; IBA
- MGL2 (putative carboxylic ester hydrolase): enables, ISS PMID:16361250
- MLG1 (putative acyltransferase): enables, IEA; IBA
- MUM3 (Mum3p): enables, IBA; ISS PMID:9259571

Genes annotated directly: enables, IEA (16):
- CAT2 (carnitine O-acetyltransferase CAT2)
- CEM1 (fatty acid synthase CEM1)
- ERG10 (acetyl-CoA C-acetyltransferase)
- ERG13 (hydroxymethylglutaryl-CoA synthase)
- FAS2 (trifunctional fatty acid synthase subunit FAS2)
- GPT2 (bifunctional glycerol-3-phosphate/glycerone-phosphate O-acyltransferase GPT2)
- GWT1 (glucosaminyl-phosphotidylinositol O-acyltransferase)
- KGD2 (dihydrolipoyl transsuccinylase)
- LAT1 (dihydrolipoyllysine-residue acetyltransferase)
- PDX1 (Pdx1p)
- POT1 (acetyl-CoA C-acyltransferase)
- SCT1 (bifunctional glycerol-3-phosphate/glycerone-phosphate O-acyltransferase SCT1)
- SLC1 (1-acylglycerol-3-phosphate O-acyltransferase SLC1)
- TAZ1 (lysophosphatidylcholine acyltransferase)
- YAT1 (carnitine O-acetyltransferase YAT1)
- YAT2 (carnitine O-acetyltransferase YAT2)

Further genes annotated to more specific terms (226):
ULS1 HRD1 MCT1 GUP1 YJR098C APC5 RTT101 SNT2 HEL1 PRP19 CDC26 TGL4 SAS4 ELA1 MAK31 ECO1 SLX5 BUL1 PFA3 NAT5 SAF1 SIZ1 YIR042C RMD5 GNA1
ALE2 ALE1 YKT6 UBR2 AHC1 UBC8 CUL3 SHR5 LAC1 PEX10 RTT109 MAK3 ASI3 HRD3 RAD16 UFD2 HUL4 CDC23 NSE5 UFD4 SAN1 SWM1 TRA1 GUP2 MLS1
HRT1 DOC1 AKR1 ELC1 TUL1 SGF73 KRE29 UBC5 NSE3 LRO1 HST2 APC11 ATG10 MOT2 SLI1 FAS1 PFA5 SIR2 LIP2 UBC6 UBC13 KAE1 HPA3 BIO6 UBC4
CDC4 PBI1 PIB1 CIT2 SMC5 IPA1 EAF6 PFA4 YPC1 EPL1 ATF1 YNG2 APC2 TOM1 GPC1 APC1 ETP1 SMC6 PBS2 SKP1 LIP1 LAG1 RPN11 SAS2 YFR018C
YNG1 ELP3 CDC16 RAD18 NGG1 DGA1 ATG16 NSE4 MAG2 PSH1 MMS2 ELO1 HST4 CIT1 LYS21 LEE1 ATS1 NAT1 PAA1 MAK10 UBC9 ECM18 HUL5 NFI1 HEL2
LEU9 ELO3 HAT2 DAL7 CDC27 RKR1 ARG7 AYT1 UBC1 DAS1 ERF2 LCB1 BUL2 CLD1 AKR2 ATF2 BRE1 EHT1 NAT3 CIT3 SLX8 ICT1 MDM30 MPE1 GRR1
WSS1 PEX4 MDM20 LCB2 DMA1 HRT3 FAP1 ARE2 APC4 UBC11 CDC34 ATG12 DMA2 PEP5 RAD5 SAS3 LOA1 SWF1 APC9 UCC1 ARD1 ELO2 IAT4 SSM4 RAD7
HEM1 ATE1 CWC24 BSC5 CDC53 UBR1 SSL1 YJL218W HST3 NMT1 SAS5 EAT1 ARE1 TAF1 ASR1 UBC12 ATG5 ESA1 ASI1 NAT4 EEB1 UBC7 LEU4 HPA2 HAT1
CST9 IRC20 ITT1 TGL3 UFO1 ARG2 SPT10 MMS21 PEX2 MET2 FYV10 YBR062C DCN1 HST1 QRI7 DIA2 ATG3 AIM22 RSP5 PEX12 RAD6 NSE1 LYS20 TGL5 GCN5
KRE33
